Organism: Homo sapiens
Source: Harmonizome dataset GeneRIF Biological Term Annotations
Set type: biological term
Association: gene-biological term associations from literature-supported statements describing functions of genes
Measurement: association by literature curation

Genes (10):
AGO2 RBM5 KPNA2 RRM1 SRSF3 CCNT2 PCBP2 HEXIM2 HEXIM1 CCNT1

Set: proteinrna
